# PMC9977968-Table1.XLSX-up-down-LOC101930006 FRMPD2B FRMPD2

Organism: Homo sapiens
Source: Enrichr library Rummagene signatures
Set type: gene sets mined from supplementary tables of open-access papers
Resource: https://rummagene.com/

Labelled up (164):
PDE4DIP, NPY2R, TMEM134, CLDN11, CYP2B6, SHANK3, GRAPL, TFPI2, CD24, RSU1, METRN, MROH2B, CXCL5, CYP17A1, SORCS3, GPR158, ZAN, SORBS1, UBR3, TMEM74, OR10A5, STAU2, NXPH2, FOXI1, CCDC141,
BMPR1B, CCDC85A, POLR1E, CNN3, SCN3A, PDE8B, GAREM1, CPXCR1, RIDA, ADGRV1, KLHL41, ILDR2, MAMDC2, PTPN4, CNBD2, EGFLAM, FOXG1, KCNA5, KCNB2, DLX2, HBZ, ADGRL3, NR2F2, XPNPEP2, DNAJC22,
CXCL6, AFM, SPIRE2, ADCK2, GJA5, UGT8, LMF1, ABLIM2, BCL2L14, RORB, BIVM, GABRA6, UTS2, SHC4, DKK3, CNKSR3, CACNA1G, LPAR3, HAS2, TLX3, B3GAT1, ST6GAL2, HOXD13, CTU2, OXTR,
NETO1, TSTD2, ALG2, EIF4A2, DCBLD2, TASOR2, GCG, RAB3IP, MUC4, MTBP, RNF32, MTHFSD, BAIAP2, CLDN16, TTC23, VWA1, ASTN2, TCEAL7, DYNLRB2, BRINP2, PRRX1, CARMIL1, ARFGEF3, SLC12A4, AGFG2,
TRPC7, THSD7A, SOX1, OR10A2, COPS8, MKRN2, EFEMP1, GFRA4, AGL, KDM4F, HLF, FAM167B, UACA, SGK2, FOXR1, DIAPH3, ABRA, PACRG, PGAP1, SVEP1, OR2W1, TTC9, SLITRK5, PCDHGC4, EYA4,
CCK, TMEM150C, KIT, KDM4D, CBLN1, PRSS54, ESR1, GABRA2, CALCRL, PRELID2, NAALAD2, ZNF280C, STRBP, GABRA5, COCH, SPOCK3, TSPAN10, SAMD1, SPNS3, TEX15, PAIP2, KDM4E, PHACTR2, ZNF521, TULP1,
FAM162B, GRAP, RADIL, PCDH7, NCAM1, WNK2, DAGLA, ACADL, FNDC5, MYOM3, C2CD4A, MYO16, KCNG3, OR10D3

Study: PMC9977968
